Fructose and Mannose Degradation
Rattus norvegicus, SMPDB, Enrichment Map gene sets

Identifier: SMP0000064
Note: members projected from human orthologs

Genes (17):
- Fpgt (fucose-1-phosphate guanylyltransferase)
- Tpi1l2 (triosephosphate isomerase 1 like 2)
- Phpt1 (phosphohistidine phosphatase 1)
- Mpi (mannose phosphate isomerase)
- Pfkfb1 (6-phosphofructo-2-kinase/fructose-2,6-biphosphatase 1)
- Akr1b1 (aldo-keto reductase family 1 member B1)
- Sord (sorbitol dehydrogenase)
- Khk (ketohexokinase)
- Aldoa (aldolase, fructose-bisphosphate A)
- Gfus (GDP-L-fucose synthase)
- Pmm1 (phosphomannomutase 1)
- Fcsk (fucose kinase)
- Fbp1 (fructose-bisphosphatase 1)
- Gmppb (GDP-mannose pyrophosphorylase B)
- Pfkl (phosphofructokinase, liver type)
- Gmds (GDP-mannose 4, 6-dehydratase)
- Aldob (aldolase, fructose-bisphosphate B)
